Organism: Homo sapiens
Source: miEAA, miRTarBase mature

microRNAs (25):
- hsa-let-7a-5p
- hsa-miR-125a-5p
- hsa-miR-125b-2-3p
- hsa-miR-137-3p
- hsa-miR-16-5p
- hsa-miR-186-5p
- hsa-miR-18a-5p
- hsa-miR-193b-3p
- hsa-miR-25-3p
- hsa-miR-32-5p
- hsa-miR-320a-3p
- hsa-miR-363-3p
- hsa-miR-367-3p
- hsa-miR-4457
- hsa-miR-4711-5p
- hsa-miR-4729
- hsa-miR-505-3p
- hsa-miR-513b-5p
- hsa-miR-5696
- hsa-miR-5697
- hsa-miR-615-3p
- hsa-miR-7112-3p
- hsa-miR-92a-3p
- hsa-miR-92b-3p
- hsa-miR-93-5p

microRNA set: RPL9
